BALL-1
Homo sapiens, Harmonizome dataset COSMIC Cell Line Gene Mutation Profiles

Human acute lymphoblastoid leukemia cell line from peripheral blood. (BRENDA Tissue and Enzyme Source Ontology, BTO_0001148)

Set type: cell line
Association: gene-cell line associations by mutation of gene in cell line
Measurement: gene mutation by data aggregation

Genes (522):
ZNF322, HIRIP3, TBK1, SIDT1, RBBP7, KCNJ3, DNAH17, SLC43A1, CEP131, NRN1L, APOH, MARK4, FMO6P, PSMB6, PIKFYVE, ITGA10, SDK1, SVIL, MYO15A, UBR2, CXCL14, CHRNE, ATAD5, TFRC, CALD1,
CDKN1B, LGALS13, PPP4R2, RALGAPA2, CPNE7, PIK3C3, FSTL5, CD300LB, ARHGAP21, TGFBRAP1, EGFLAM, PKHD1, CYP24A1, H2BC18, KCNE5, STYXL2, PPP4R1L, SLC7A10, SNCAIP, CNTNAP2, ANO7, AP3B1, CROCC, TTN, ADCY7,
BLK, SFR1, ULK2, TENM4, SYPL2, ENPP6, HLA-DPA1, LRRIQ1, ACKR3, AHNAK2, IZUMO4, EMC6, MSANTD4, SLC37A2, PYGM, IFNA4, CELSR3, DPP10, BCAS1, KIF19, ABCC12, NLRP12, MYO16, TCN2, PSMD1,
ARHGAP33, AFAP1L1, OBSCN, SNAPC4, RBM19, ZNF814, MAPK6, ILF3, HLA-B, MT1E, TARBP1, WNK4, TSSK1B, CPSF1, MUC4, RTTN, KLF5, AHNAK, MEX3D, ZNF257, PKDCC, ZNF682, ZNF470, HIF1AN, ANKRD36C,
RNF19B, ZMYM4, CAPN5, NID1, ABCC11, SUSD2, DNAAF5, IQGAP3, MAGEA8, ALPK2, CNTNAP5, SLC2A14, ADAMTSL1, CTC1, POT1, WDFY4, NCAPH2, CDH9, CDK11B, TMEM163, LAYN, ADAMTS12, DYRK1A, TNIK, KRT33A,
ZNF611, SH2B1, SACS, DIP2B, SLC24A5, OTOP1, ATAD2, WDR47, LCAT, MYO1F, ITGAX, MYT1L, DCHS2, SLC8A1, CSGALNACT1, MVK, WRN, CCDC148, CPB2, ERC2, ADGRV1, PRSS12, ANKRD31, HAP1, CREB3L2,
CYB561D1, LOXL4, FANCA, H2AC12, ZFHX4, KYAT3, TMC5, CYP46A1, PRRC2B, SRC, ABCB6, MYO5B, MID2, PSMC2, GPCPD1, PRRT3, FREM2, CHSY3, SLX4, PIK3C2G, ZNF846, MAP1S, ANKRD26, RALGAPA1, PKD1,
AMPD3, NPHP4, MAP2K2, SLIT1, PPP1R12B, MBD3, MYO3A, DENND2B, ITPKB, TACC1, FAM47A, ABCA9, ANAPC2, PLEKHM1, OR2A4, PKD2L1, LMBR1L, ENTREP3, TDRD6, GPR135, ZNF440, VARS2, NCOR1, GGA1, PCLO,
PRSS16, GLMN, NUTM2B, FAN1, CLDN9, PER1, PLCZ1, PSIP1, GOLGA8R, DHX58, HDX, CYP3A5, ADAM9, ZNF410, MYO9B, ATXN3, PCNX3, CDC42BPB, ACY1, MTMR2, PAPPA, ZNF549, PTPRS, ATP13A5, MUC16,
MKNK2, A2ML1, NRG1, FANCI, VWDE, FAM90A20, ABCB11, NRBP2, DNAH12, KDM4C, WWC3, TP53, GRTP1, RUFY2, PLRG1, SH2D4A, CD248, NR0B2, STEAP2, MFSD2B, FAT1, WDR87, CARD10, NYNRIN, RGS16,
MCCC2, RELT, ZFHX3, LAMA5, ERBB4, AK4, MRPL17, TLL2, RRP1, SAAL1, PRR12, SDK2, CHP2, COPE, MBP, EXOC3L4, COL4A2-AS2, SLC4A8, PDE11A, PIP5K1C, ITCH, SERPINB13, FLG2, HMCN1, TMPRSS15,
FAM86B1, CDH7, NHSL3, LRRN1, CEMIP, ODAD4, SSH1, ACSF3, ZNF107, PRMT8, CYLD, GRID2IP, VAX2, KATNIP, HTR3B, OSGEPL1, DCC, SMTNL1, ASPHD1, BTRC, RYR2, CD180, SARS1, MRPS9, ZNF510,
TRPM2, CRYBG1, OR4K15, ITGAD, DNAH1, CD84, KNTC1, DMXL2, OR10J3, GPC5, ZFX, ADGRA1, CSMD3, SLC45A1, TP63, DCAF8, QRFP, GOLGA8H, GRIP1, EPHA4, USP17L2, PLCB4, ANK3, TRPV6, RAI1,
ARHGAP15, NBPF4, ADGRL2, SNX8, MBD6, NTRK1, RHBDL1, ITPR2, HNRNPLL, SPHKAP, PDLIM4, BIRC3, USP22, APCDD1, TTF1, CSMD1, PRKCH, EEF1D, VPS13D, PRIMA1, LSM3, SYTL2, SMOX, SCAF4, LZTS1,
GRWD1, CCZ1, GPALPP1, EPG5, AEN, SUPV3L1, EPPK1, MTHFSD, KLRC1, NPRL2, ATRX, PIGG, ACER1, LRRC37A2, EXT2, HLTF, COQ8B, PIK3C2B, BRCA1, ESX1, SOHLH2, CAPN13, H1-8, FTO, KRT79,
AKAP7, CELSR1, ACTR6, MTRR, HSPA6, NECTIN2, GDF6, NELFCD, FMN2, MTSS1, CAMKK1, CRYBG3, GPRIN2, LYG1, TBX1, FCGBP, ZNF709, AAK1, BCKDHA, DNALI1, ALKBH2, TIAM2, LAG3, H2BC1, NIF3L1,
ANKHD1, ULK1, MICU3, MYO6, PLVAP, VWA3A, UNC5C, FGFRL1, TRIM38, AOAH, AIFM1, CAMTA1, DTHD1, ADAMTS6, SFXN1, CEP135, MADCAM1, KRTAP26-1, MIA3, KDR, ZNF208, GLIS3, ABCA8, PCDHA5, UBALD2,
CMYA5, SHTN1, ZIC5, BIN3, ZSCAN31, EXD2, PLEC, TFPI2, EVC, NF1, YBX1, NLGN1, CCNF, ZSCAN18, NOTCH2NLA, RAD50, MED12, PRR4, MUC13, KRT40, BAG5, ADCY4, ABCC1, ADAM30, LRTM1,
BARD1, C2CD2, ASGR1, PRKDC, ZNF781, TSNARE1, ZNF516, PRAM1, ARHGAP11A, COX15, VPS13A, PPP4R1, ANKHD1-EIF4EBP3, LHFPL4, IQCN, RGS4, UHMK1, ARFGEF3, PTPRN2, HAO1, TRPM6, FAM78B, DST, COPS7A, RNF213,
ELF2, NR0B1, BCLAF1, UPB1, CEP112, SERINC4, OR2F2, EGR1, ACIN1, FRMPD3, TSPAN32, PHLPP1, CCDC116, ACOT9, DDX46, CHRNB2, RYR3, MND1, TLR7, FXYD5, HELZ2, TCHH, KMT2C, TRA2B, KIF15,
NIPAL1, COL19A1, UTP20, HAUS3, TPTE, DDX12P, TMEM37, ZFP42, MESP1, KIF1A, CCNC, WDFY3, RETSAT, ANKRD17, REEP6, IL6ST, PPP1R26, PROX1, COL1A2, BCORL1, TMEM145, USP34
